multicellular organismal-level chemical homeostasis
Rattus norvegicus, Gene Ontology annotations

A homeostatic process involved in the maintenance of a steady state level of a chemical within extracellular body fluids, such as blood, xylem or phloem, of a multicellular organism. This is distinct from maintenance of cellular homeostasis, which occurs within a cell.

Identifier: GO:0140962
Synonyms: multicellular organism level chemical homeostasis; organismal level chemical homeostasis
Parent terms: is a multicellular organismal-level homeostasis; is a chemical homeostasis
Child terms with annotated genes: surfactant homeostasis (30); multicellular organismal-level water homeostasis (27); multicellular organismal-level iron ion homeostasis (34)
Aspect: biological process
Evidence codes: ISO sequence orthology

Genes annotated directly (1):
- Lipa (lipase A, lysosomal acid type): acts upstream of or within, ISO

Further genes annotated to more specific terms (88):
- Hyal2 (hyaluronidase 2)
- Mir122 (microRNA 122)
- Sod2 (superoxide dismutase 2)
- Picalm (phosphatidylinositol binding clathrin assembly protein)
- Adgrf5 (adhesion G protein-coupled receptor F5)
- Rhag (Rh-associated glycoprotein)
- Scnn1g (sodium channel epithelial 1 subunit gamma)
- Aqp3 (aquaporin 3 (Gill blood group))
- Heph (hephaestin)
- Tgfb1 (transforming growth factor, beta 1)
- Hamp (hepcidin antimicrobial peptide)
- Aqp4 (aquaporin 4)
- Abca12 (ATP binding cassette subfamily A member 12)
- Lpcat1 (lysophosphatidylcholine acyltransferase 1)
- Slc40a1 (solute carrier family 40 member 1)
- Mbl2 (mannose binding lectin 2)
- Tmem63b (transmembrane protein 63B)
- Aqp6 (aquaporin 6)
- Pthlh (parathyroid hormone-like hormone)
- Pla2g4a (phospholipase A2 group 4A)
- Erbb4 (erb-b2 receptor tyrosine kinase 4)
- Aqp1 (aquaporin 1)
- Itgb6 (integrin subunit beta 6)
- B2m (beta-2 microglobulin)
- Hjv (hemojuvelin BMP co-receptor)
- Bpifa5 (BPI fold containing family A, member 5)
- Mir17 (microRNA 17)
- Tmem63a (transmembrane protein 63a)
- Fbxl5 (F-box and leucine-rich repeat protein 5)
- Epas1 (endothelial PAS domain protein 1)
- Btbd9 (BTB domain containing 9)
- Eif2ak1 (eukaryotic translation initiation factor 2 alpha kinase 1)
- Wfs1 (wolframin ER transmembrane glycoprotein)
- Fech (ferrochelatase)
- Aqp7 (aquaporin 7)
- Cybrd1 (cytochrome b reductase 1)
- Nkiras1 (NFKB inhibitor interacting Ras-like 1)
- Akap11 (A-kinase anchoring protein 11)
- Umod (uromodulin)
- Ank1 (ankyrin 1)
- Rhd (Rh blood group, D antigen)
- Fgf7 (fibroblast growth factor 7)
- Trpv4 (transient receptor potential cation channel, subfamily V, member 4)
- Cftr (CF transmembrane conductance regulator)
- Akr1b1 (aldo-keto reductase family 1 member B1)
- Avp (arginine vasopressin)
- Sftpd (surfactant protein D)
- Atp6v1b1 (ATPase H+ transporting V1 subunit B1)
- Tfrc (transferrin receptor)
- Napsa (napsin A aspartic peptidase)
- Vegfa (vascular endothelial growth factor A)
- Nsf (N-ethylmaleimide sensitive factor, vesicle fusing ATPase)
- Bmp6 (bone morphogenetic protein 6)
- Ext1 (exostosin glycosyltransferase 1)
- Ireb2 (iron responsive element binding protein 2)
- Hmox1 (heme oxygenase 1)
- Neo1 (neogenin 1)
- Rcn3 (reticulocalbin 3)
- Tmprss6 (transmembrane serine protease 6)
- Hfe (homeostatic iron regulator)
- Htt (huntingtin)
- Ptger2 (prostaglandin E receptor 2)
- Slc11a2 (solute carrier family 11 member 2)
- Scnn1b (sodium channel epithelial 1 subunit beta)
- Sctr (secretin receptor)
- Adcy6 (adenylate cyclase 6)
- Has2 (hyaluronan synthase 2)
- Abca3 (ATP binding cassette subfamily A member 3)
- Ext2 (exostosin glycosyltransferase 2)
- Epb42 (erythrocyte membrane protein band 4.2)
- Nkiras2 (NFKB inhibitor interacting Ras-like 2)
- Scnn1a (sodium channel epithelial 1 subunit alpha)
- Lamp3 (lysosome associated membrane protein 3)
- Kdr (kinase insert domain receptor)
- Mbl1 (mannose binding lectin 1)
- Slc11a1 (solute carrier family 11 member 1)
- Tf (transferrin)
- Ctsh (cathepsin H)
- Aqp2 (aquaporin 2)
- Tfr2 (transferrin receptor 2)
- Mir106a (microRNA 106a)
- Avpr2 (arginine vasopressin receptor 2)
- Ctns (cystinosin, lysosomal cystine transporter)
- Nppa (natriuretic peptide A)
- Sftpb (surfactant protein B)
- Oas1a (2'-5' oligoadenylate synthetase 1A)
- Naglu (N-acetyl-alpha-glucosaminidase)
- Bpifa1 (BPI fold containing family A, member 1)
